microRNA set: PRELP
Species: Homo sapiens
Database: miEAA, NPInter mature

microRNAs (6):
hsa-miR-4465, hsa-miR-26a-2-3p, hsa-miR-1297, hsa-miR-26b-3p, hsa-miR-675-3p, hsa-miR-296-3p
